neuromuscular junction
Drosophila melanogaster, FlyBase phenotype annotations (phenotypic class, or the anatomical structure affected)

Region of the peripheral nervous system where a motor neuron axon makes synaptic contacts on a target muscle.

Identifier: FBbt:00005142
Synonyms: NMJ
Parent terms: is a cell component; part of peripheral nervous system
Child terms with annotated genes: dense body (1); adult neuromuscular junction (4); embryonic/larval neuromuscular junction (197); NMJ bouton (194)

Genes whose perturbation gives this phenotype (102):
- mys (myospheroid): mys<ts1> PMID:10572057; mys<b9> PMID:12091308; mys<ts1> PMID:12091308; 7 more
- shi (shibire): shi<1> (heat sensitive) PMID:10966613; shi<2> (heat sensitive) PMID:11312288
- Sema2a (Semaphorin 2a): Sema2a<03021> (ectopic) PMID:9604933; Sema2a<03474> (ectopic) PMID:9604933; Sema2a<ex59> (ectopic) PMID:9604933
- Syx18 (Syntaxin 18): Syx18<ex6> PMID:17267557
- cpx (complexin): cpx<SH1> (third instar larval stage) PMID:26590346; cpx<SH1> (third instar larval stage) PMID:29630591
- Lrrk (Leucine-rich repeat kinase): Lrrk<e03680> PMID:21159966
- stai (stathmin): stai<B200> PMID:22016536
- Nos (Nitric oxide synthase): Nos<Δ15> (third instar larval stage) PMID:29630591; Nos<C> (third instar larval stage) PMID:29630591
- Syx1A (Syntaxin 1A): Syx1A<hs.PW> (larval stage) PMID:10575024; Syx1A<06737> (embryonic stage) PMID:8978057; Syx1A<3-69> (third instar larval stage) PMID:26590346; 9 more
- Oct-TyrR (Octopamine-Tyramine receptor): Oct-TyrR<hono> PMID:12183041
- Rab11 (Rab11): Rab11<93Bi> PMID:24553921
- Cadps (Calcium-dependent secretion activator): Cadps<BJ> PMID:11516399; Cadps<BD> PMID:11516399
- Synj (Synaptojanin): Synj<1> (third instar larval stage) PMID:27559170; Synj<RQ> (third instar larval stage, nutrition conditional) PMID:28331029
- Sh (Shaker): Sh<7> PMID:8893023; Sh<14> PMID:7691105
- mtg (mind the gap): mtg<1> PMID:20876658; mtg<1> (embryonic stage) PMID:17901219; mtg<P2> (embryonic stage) PMID:17901219
- nonC (no-on-and-no-off transient C): nonC<1> PMID:20826458; nonC<MC45> PMID:20826458
- unc-104 (uncoordinated-104): unc-104<bris> (third instar larval stage) PMID:28344334
- wit (wishful thinking): wit<S126215> PMID:11856529
- Syt4 (Synaptotagmin 4): Syt4<BA1> PMID:19822673; Syt4<BA1> PMID:16272123
- Timp (Tissue inhibitor of metalloproteases): Timp<S1> (third instar larval stage) PMID:28576972
- cac (cacophony): cac<TS2> (heat sensitive) PMID:12750329; cac<NT27> (larval stage) PMID:12896973
- mod(mdg4) (modifier of mdg4): mod(mdg4)<bpd1> PMID:10363916; mod(mdg4)<bpd1> (larval stage) PMID:10363916; mod(mdg4)<bpdEX1> PMID:10363916; 3 more
- Syn (Synapsin): Syn<97> PMID:25100589
- Nrx-1 (Neurexin 1): Nrx-1<d08766> (third instar larval stage) PMID:29079805; Nrx-1<273> (third instar larval stage) PMID:27838296
- GluRIIA (Glutamate receptor IIA): GluRIIA<SP16> PMID:20554858; GluRIIA<SP16> (larval stage) PMID:28847811
- CkIIalpha (casein kinase IIalpha): CkIIα<LL05896> PMID:24395637
- Atg18a (Autophagy-related 18a): Atg18a<Δ585> PMID:19786572; Atg18a<KG03090> PMID:19786572
- Dys (Dystrophin): Dys<E6> PMID:21228159
- para (paralytic): para<ts1> (third instar larval stage, heat sensitive) PMID:23054837; para<ts1> (temperature conditional) PMID:19822673; para<ts1> PMID:7691105
- dock (dreadlocks): dock<3> (embryonic stage) PMID:21430143
- TBPH (TAR DNA-binding protein-43 homolog): TBPH<G2> (larval stage) PMID:28847811
- UGP (UDP-glucose pyrophosphorylase): Ugp<f03515> (larval stage) PMID:27466186
- nSyb (neuronal Synaptobrevin): nSyb<F33> PMID:9482790; nSyb<ΔF33B> PMID:9482790
- WASp (WASp): WASp<1> (larval stage) PMID:14980202
- futsch (futsch): futsch<N94> PMID:11733059
- mle (maleless): mle<nap-ts1> (conditional ts) PMID:8613752
- Adar (Adenosine deaminase acting on RNA): Adar<5G1> PMID:22037499
- metro (menage a trois): metro<47> PMID:20427642
- Nlg1 (Neuroligin 1): Nlg1<I960> (larval stage) PMID:20547130; Nlg1<Δ46> (third instar larval stage) PMID:27838296; Nlg1<H324> PMID:20547130; 6 more
- scb (scab): scb<Vol-3> PMID:10995831; scb<Vol-4> PMID:10995831
- Cog1 (Component of oligomeric golgi complex 1): Cog1<e02840> (third instar larval stage) PMID:28355134
- slo (slowpoke): slo<1> (heat sensitive) PMID:21106821; slo<98> PMID:21106821; slo<1> PMID:21106821
- Ank2 (Ankyrin 2): Ank2<f02001> PMID:18439405; Ank2<f00518> PMID:18439405; Ank2<f02001> PMID:24395637; 1 more
- Pka-C1 (Protein kinase, cAMP-dependent, catalytic subunit 1): Pka-C1<B3> PMID:16272123; Pka-C1<X4> PMID:10818133
- Ca-alpha1D (Ca[2+]-channel protein alpha[[1]] subunit D): Ca-α1D<AR66> PMID:21106821
- Fas2 (Fasciclin 2): Fas2<e76> (larval stage) PMID:8656281; Fas2<e76> PMID:16055111; Fas2<e86> PMID:12091308
- Gad1 (Glutamic acid decarboxylase 1): Gad1<L352F> PMID:10939332; Gad1<G373S> PMID:10939332
- CkIIbeta (Casein kinase II beta subunit): CkIIβ<mbuΔA26-2L> (somatic clone) PMID:24395637
- Hem (HEM-protein): Hem<J1-70> PMID:15385157; Hem<03335> PMID:15385157
- brp (bruchpilot): brp<nude> PMID:20980589; brp<5.45> PMID:20980589; brp<1.3> PMID:20980589
- veli (veli): veli<66> PMID:20427642
- nsl1 (non-specific lethal 1): nsl1<S009413> PMID:20551180
- amn (amnesiac): amn<1> (third instar larval stage) PMID:21422168
- Amph (Amphiphysin): Amph<26> (larval stage) PMID:11748137
- pAbp (poly(A) binding protein): pAbp<k10109> PMID:10890448; pAbp<k10109> (larval stage) PMID:12196557
- apt (apontic): apt<MY7919>; apt<MT287> PMID:11438940
- spin (spinster): spin<unspecified> PMID:12408844; spin<Δ2b> PMID:12408844; spin<k09905> PMID:12408844; 1 more
- shot (short stop): shot<el3> (embryonic stage) PMID:9832556; shot<HG25> (embryonic stage) PMID:9832556; shot<SF20> (embryonic stage) PMID:9832556; 1 more
- dlg1 (discs large 1): dlg1<7> (larval stage) PMID:18171947; dlg1<7> PMID:10458610
- Mitofilin (mitofilin): Mitofilin<LL02849> (third instar larval stage) PMID:28904209
- Fak (Focal adhesion kinase): Fak<CG1> (third instar larval stage)
- rut (rutabaga): Adcy1<rut-1> (third instar larval stage) PMID:21422168; Adcy1<rut-1> PMID:10398067; Adcy1<rut-1> PMID:10939337; 4 more
- eag (ether a go-go): eag<1> PMID:7691105; eag<1> PMID:8893023
- Vap33 (VAMP-associated protein 33kDa): Vap33<G0231> (larval stage) PMID:28846707
- Khc (Kinesin heavy chain): Khc<8> PMID:8913751; Khc<BD> PMID:8913751; Khc<6> PMID:8913751; 1 more
- nwk (nervous wreck): nwk<2> (larval stage) PMID:14980202; nwk<1> (larval stage) PMID:14980202
- Atg2 (Autophagy-related 2): Atg2<EP3697> PMID:19786572
- Atpalpha (Na pump alpha subunit): Atpα<2206> PMID:15281071
- pum (pumilio): pum<bem> PMID:8592271
- Snap25 (Synaptosomal-associated protein 25kDa): Snap25<124> PMID:12242238; Snap25<ts> PMID:11726512
- sei (seizure): sei<1> (heat sensitive) PMID:21106821; sei<1> PMID:8613752; sei<1> (temperature conditional) PMID:19822673; 2 more
- GluRIIE (Glutamate receptor IIE): GluRIIE<E1> PMID:15788778
- GluRIIB (Glutamate receptor IIB): GluRIIB<Mhc.PD> PMID:10191319; GluRIIB<Mhc.Tag:MYC> (larval stage) PMID:11748137
- wg (wingless): wg<l-12> PMID:12419243; wg<l-12> (third instar larval stage) PMID:23054837
- Cyfip (Cytoplasmic FMR1 interacting protein): Cyfip<85.1> PMID:15385157
- Pka-R1 (Protein kinase, cAMP-dependent, regulatory subunit type 1): Pka-R1<7I5> PMID:10818133
- Alk (Anaplastic lymphoma kinase): Alk<1> PMID:20876658
- Lar (Leukocyte-antigen-related-like): Lar<13.2> PMID:11931739; Lar<bypass> PMID:11931739; Lar<5.5> PMID:11931739
- Nrx-IV (Neurexin IV): Nrx-IV<46> PMID:8978610; Nrx-IV<4304> PMID:8978610
- Med (Medea): Med<C246> PMID:15046722; Med<G112> PMID:15046722; Med<K465> PMID:15046722
- Mef2 (Myocyte enhancer factor 2): Mef2<P544> (embryonic stage) PMID:8893020; Mef2<22-21> (embryonic stage) PMID:8893020
- jeb (jelly belly): jeb<k05644> PMID:20876658
- cv-c (crossveinless c): cv-c<C524> PMID:21228159; cv-c<1> PMID:21228159; cv-c<M62> PMID:21228159
- Dad (Daughters against dpp): Dad<271-68> PMID:12408844
- Fmr1 (Fragile X messenger ribonucleoprotein 1): Fmr1<unspecified> PMID:15385157; Fmr1<unspecified> (third instar larval stage) PMID:28073926; Fmr1<Δ50M> PMID:11733059; 2 more
- dnc (dunce): Pde4<dnc-1> (third instar larval stage) PMID:21422168; Pde4<dnc-M11> PMID:10818133; Pde4<dnc-M14> PMID:10818133; 2 more
- RhoGAP92B (Rho GTPase activating protein at 92B): RhoGAP92B<G6428> PMID:21041451; RhoGAP92B<G4993> PMID:21041451
- nej (nejire): nej<Q7> PMID:10774723; nej<S342> PMID:10774723; nej<EP1149> PMID:10774723; 2 more
- Syt1 (Synaptotagmin 1): Syt1<unspecified> (third instar larval stage) PMID:25192047; Syt1<AD4> PMID:12467593; Syt1<AD1> PMID:12467593; 2 more
- Cip4 (Cdc42-interacting protein 4): Cip4<1> PMID:20554864
- Nf1 (Neurofibromin 1): Nf1<P1> (larval stage) PMID:9115203; Nf1<P2> (larval stage) PMID:9115203
- tipE (temperature-induced paralytic E): tipE<unspecified> PMID:8613752
- hiw (highwire): hiw<ΔN> (larval stage) PMID:23904612; hiw<ND8> (larval stage) PMID:23904612; hiw<ND8> PMID:16237161; 3 more
- Cdc42 (Cell division cycle 42): Cdc42<2> PMID:20554864
- Csp (Cysteine string protein): Csp<R1> (larval stage) PMID:10575024; Csp<U1> PMID:10934253; Csp<X1> PMID:10934253
- Mad (Mothers against dpp): Mad<k00237> PMID:24553921
- DCAF12 (DDB1 and CUL4 associated factor 12): DCAF12<B417> PMID:30670470; DCAF12<B332> PMID:30670470
- GluRIID (Glutamate receptor IID): GluRIID<P2> PMID:20876658; GluRIID<e01443> PMID:15788778
- sesB (stress-sensitive B): sesB<1> PMID:15281071
- SCAR (SCAR): SCAR<Δ37> PMID:15385157
- Syp (Syncrip): Syp<e00286> (third instar larval stage) PMID:25171887
- Atg1 (Autophagy-related 1): Atg1<3> (larval stage) PMID:19144852; Atg1<EY09216> PMID:19144852; Atg1<25> PMID:19144852

Further genes annotated to more specific terms (227):
14-3-3zeta, Abi, Abp1, Ace, Act57B, Ada2b, AdoR, aft, alphaCOP, alphaTub84B, Als2, Aplip1, Appl, Arfip, ari-1, Arl8, Arpc1, atl, aub, aux, beag, beta4GalNAcTA, Blos1, brn, CASK,
Cbp53E, CCKLR-17D1, Ccn, CCT3, Cdk2, cdm, CenG1A, CG10984, CG17807, CG42795, CG44249, CG8004, CG8176, cindr, Cln3, Cln7, cmpy, Cmtr1, comt, cora, CrebB, ctp, cup, DAAM, dally,
dbo, Dg, dpr11, Drp1, Dscam1, dsh, Dsk, Dyb, Dysb, dysc, Eaat1, ecd, Efhc1.1, egh, eIF2α, eIF4E1, EndoA, EndoB, Ent2, Eps-15, ewg, fend, fid, Fife, foxo,
FoxP, Frq2, Fsn, fusl, Gale, Galphaq, Galt, gb, gig, Gp93, HSPC300, hts, iav, Idh3a, IKKbeta, imd, inc, iPLA2-VIA, Itgbn, KaiR1D, Kat60, Kdm5, l(3)neo38, lace, lap,
Lapsyn, Lectin-galC1, Liprin-alpha, Liprin-beta, lola, Marf, Mctp, Megf8, Mettl3, mGluR, Mical, mir-124, mir-184, mir-315, mir-8, mnb, Mob2, Mon1, Mp, mr, mtgo, myd, NaPi-III, Ndg, nemy,
Neto, Nlg2, Nlg3, Nlg4, nmo, nolo, Nrg, Octbeta1R, Octbeta2R, p38b, par-1, park, Patr-1, Pdk1, Pdzd8, Pgk, PGRP-LC, Phm, PI31, Pi3K68D, Pink1, Pldn, plum, Pmm2, porin,
Ppt1, pros, Prosap, Rab2, Rab3, Rab3-GEF, Rae1, RagC-D, Ras85D, raw, Rbp, Rbp9, Rel, rg, rictor, Rim, rl, RtGEF, Rtnl1, RyR, S6kII, S6KL, scat, scrib, Sdc,
Sec8, SERCA, sff, Sgf11, sgg, shop, shv, SiaT, Sin1, SkpA, Smn, snRNA:U12, snRNA:U6atac, Sod1, Sol1, spartin, spas, spict, Sps2, stas, stau, stj, stmA, stnB, Svip,
sxc, Syngr, Syt7, Syx4, Tak1, Tbh, Tdc2, TER94, Tm1, tnc, tok, Top3beta, Torsin, trio, Trpml, tsr, twf, twy, Ubc6, Ube3a, unc-13, Usp5, Vav, Vmat, Vps29,
Vps35, wls
